Cell type: Epithelial cells, Biliary
Species: Mus musculus
Database: singleCellBase
Subtypes: Immature biliary epithelial cells; Mature biliary epithelial cells
Papers: YAP, but Not RSPO-LGR4/5, Signaling in Biliary Epithelial Cells Promotes a Ductular Reaction in Response to Liver Injury
Tissue: Biliary

Markers, PMID 31080135 (4):
Cd44 Cd24a St14 Prom1

Markers, PMID 31080135 (3):
- Slc4a2 (solute carrier family 4 (anion exchanger), member 2)
- Cftr (CF transmembrane conductance regulator)
- Slc10a2 (solute carrier family 10, member 2)
